Gene set: ketone body catabolic process
Species: Homo sapiens
Database: Harmonizome dataset GO Biological Process Annotations 2025
Description: The chemical reactions and pathways resulting in the breakdown of ketone bodies, any one of the three substances: acetoacetate, D-3-hydroxybutyrate (beta-hydroxybutyrate) or acetone. Ketone bodies can be used as an energy source as an alternative to glucose. Utilization of ketone bodies in peripheral tissues involves conversion of acetoacetate to acetoacetyl-CoA, which is then converted to two molecules of acetyl-CoA. (Gene Ontology, GO_0046952)
Link: http://amigo.geneontology.org/amigo/term/GO:0046952
Set type: biological process
Association: gene-biological process associations from curated gene annotations
Measurement: association by literature curation

Genes (1):
- SOAT1 (sterol O-acyltransferase 1)
